Set: Cellular Response to Metal Ion (GO:0071248)
Species: Homo sapiens
Database: Enrichr library GO Biological Process 2026
Set type: genes annotated to a Gene Ontology biological process
Resource: http://www.geneontology.org/

Genes (114):
ACER1, ADCY1, ADCY7, ADCY8, ADD1, ADGRV1, AKR1C3, ALOX15, ALOX5AP, ANK3, AQP1, AQP2, ASPH, ATP13A2, B2M, BMP6, BNIP3, BRAF, CACNA1H, CAMK2D, CAPN3, CARF, CDH1, CDKN1B, CHP2,
CLIC4, CPNE1, CPNE2, CPNE3, CPNE4, CPNE5, CPNE6, CPNE7, CPNE8, CPNE9, CRHBP, CYP11B1, CYP11B2, DAXX, DLG2, DLG4, DPEP1, ECT2, FBP1, GLRA1, GLRA2, GUCA1A, HFE, HPCA, HSF1,
HVCN1, IQGAP1, ITPKA, ITPKB, ITPKC, KCNA1, KCNH1, LCE1D, LGMN, LRRK2, MCOLN1, MEF2A, MEF2C, MICU1, MICU2, MICU3, MT1A, MT1B, MT1E, MT1F, MT1G, MT1H, MT1HL1, MT1M, MT1X,
MT2A, MT3, MT4, NEK7, NEUROD2, NLGN1, NRXN1, P2RX4, PKD2, PLCG2, PPIF, PRKAA1, PRKAA2, PRKN, PRND, PRNP, RASA4, RASGRP2, RYR1, RYR3, SCN5A, SLC12A2, SLC13A2, SLC13A5, SLC25A24,
SLC25A39, SLC41A1, SLFN14, SMPD1, SNCA, SUMO1, SYT1, TF, TFAP2A, TFR2, TIGAR, TRPM2, WNT5A, ZNF658
